Disease: oligohydramnios
Species: Caenorhabditis elegans
Database: Alliance of Genome Resources disease annotations
Description: A placenta disease that is characterized by a deficiency of amniotic fluid sometimes resulting in an embryonic defect through adherence between embryo and amnion.
Identifier: DOID:12215
Synonyms: antepartum oligohydramnios; oligohydramnios - delivered
Parent terms: is a placenta disease; is a Pregnancy Complications
Evidence codes: IEA electronic annotation

Associated genes (4):
- F59F5.3 (Protein kinase domain-containing protein): marker via orthology, IEA based on Pdgfrb (Rno)
- nol-14 (Nucleolar protein 14): implicated via orthology, IEA based on NOP14 (Sce)
- pvf-1 (Platelet-derived growth factor (PDGF) family profile domain-containing protein): marker via orthology, IEA based on Pdgfa (Rno), Pdgfb (Rno)
- ver-1 (Protein ver-1): marker via orthology, IEA based on Pdgfra (Rno)
